Organism: Homo sapiens
Source: Enrichr library Rare Diseases AutoRIF ARCHS4 Predictions
Set type: genes associated with a disease
Resource: https://amp.pharm.mssm.edu/geneshot/

Genes (200):
ABCA2, ABL1, ACAP3, ACE, ACE2, ACP4, ADCY6, ADD1, AJM1, AMN, ANAPC2, AOC1, AQP4, ARHGAP35, ARHGAP39, ARHGDIA, ARHGEF16, ARHGEF17, ATN1, ATXN2L, B4GALNT4, BAHCC1, BCAR1, BCO1, BTBD2,
BTNL3, BTNL8, CADM4, CDC42BPB, CDH17, CDHR2, CDHR5, CDX1, CDX2, CEP170B, CES2, CHP2, CIMAP1A, CLCA1, CLIP2, CLRN3, CPSF1, CSNK1D, CSPG4P11, CYP4F12, DAAM2, DAB2IP, DCHS1, DDR1, DENND2B,
DGAT1, DHRS11, DMPK, DNM2, DPEP1, DVL3, E4F1, ENPEP, ENTPD8, EPN1, EPS8L3, ERF, FAM168A, FBXL19, FCGBP, FZR1, GBA3, GGCX, GNA11, GPA33, GPRC5B, GUCA2A, GUCY2C, HCFC1, HEPH,
HNRNPUL1, HSD11B2, INF2, INPPL1, INTS1, ISX, ITM2C, KAZALD1, KDM5C, KHSRP, KMT2B, KRT20, LENG8, LGALS4, LLGL1, LRIG1, LTBP3, LTBP4, LZTR1, MAPK8IP3, MEGF8, MEP1A, METRN, MGAT4B, MICAL3,
MICALL2, MINK1, MISP, MLC1, MOGAT2, MPRIP, MROH1, MTCL2, MTMR11, MTSS2, MUC17, MUC3A, MYH14, MYO15B, MYO1A, MYO1D, MYRF, NBL1, NCOR2, NEURL1B, NEURL4, NHERF4, NPIPA1, NTN3, NUMA1,
OR6L2P, PCDHGC3, PCNX3, PHGR1, PKD1, PKD1P1, PLA2G2A, PLCB3, PLCG1, PLEKHG6, PLXNB1, PLXNB2, PLXNB3, PMP2, PRAP1, PRR12, PRR15L, PRRC2A, PRRC2B, PTOV1, PTPN23, PTPRS, RAB11FIP3, RAI1, RECQL4,
RLBP1, RNF40, RP11-1212A22.1, RP11-69H7.2, RP11-958N24.1, RTEL1-TNFRSF6B, SBF1, SCAF1, SCRIB, SDCBP2, SEC16A, SELENON, SETD1A, SGSM2, SI, SKI, SLC26A3, SLC34A3, SLC38A10, SLC39A5, SLC51B, SLC6A19, SLC9A3, SNRNP70, SPTAN1,
SRCAP, SREBF2, SRRM2, STRN4, SYMPK, SYNGAP1, TAOK2, TMEM129, TMEM259, TMIGD1, TNK2, TNRC18, TRRAP, TSC2, TSPAN8, TTYH3, WDR6, WFIKKN1, XPNPEP2, ZBTB12, ZC3H7B, ZG16, ZMIZ2, ZNF446, ZSWIM8

Set: Vitreoretinochoroidopathy dominant
